heme biosynthesis
Homo sapiens, Biocyc, Enrichment Map gene sets

Identifier: PWY-5920

Genes (9):
ALAD, ALAS1, ALAS2, CPOX, FECH, HMBS, PPOX, UROD, UROS
